microRNA set: symbiont-containing vacuole membrane (GO:0020005)
Species: Mus musculus
Database: miEAA, GO Annotations indirect mature

microRNAs (2):
- mmu-miR-1903
- mmu-miR-374c-5p
